# Chromosome 12

Organism: Mus musculus
Source: miEAA, miRBase Chromosomes precursor

microRNAs (97):
- mmu-mir-3544
- mmu-mir-329
- mmu-mir-9718
- mmu-mir-299a
- mmu-mir-758
- mmu-mir-299b
- mmu-mir-345
- mmu-mir-12183
- mmu-mir-1843a
- mmu-mir-409
- mmu-mir-666
- mmu-mir-376c
- mmu-mir-496a
- mmu-mir-5101
- mmu-mir-433
- mmu-mir-337
- mmu-mir-494
- mmu-mir-3073a
- mmu-mir-1193
- mmu-mir-770
- mmu-mir-410
- mmu-mir-543
- mmu-mir-453
- mmu-mir-495
- mmu-mir-5135
- mmu-mir-3071
- mmu-mir-376a
- mmu-mir-6937
- mmu-mir-6941
- mmu-mir-540
- mmu-mir-3069
- mmu-mir-6387
- mmu-mir-380
- mmu-mir-3070-1
- mmu-mir-668
- mmu-mir-434
- mmu-mir-487b
- mmu-mir-1247
- mmu-mir-1188
- mmu-mir-3073b
- mmu-mir-412
- mmu-mir-1892
- mmu-mir-1197
- mmu-mir-3072
- mmu-mir-369
- mmu-mir-203b
- mmu-mir-654
- mmu-mir-541
- mmu-mir-376b
- mmu-mir-136
- mmu-mir-411
- mmu-mir-1938
- mmu-mir-673
- mmu-mir-154
- mmu-mir-3066
- mmu-mir-667
- mmu-mir-7675
- mmu-mir-6939
- mmu-mir-134
- mmu-mir-493
- mmu-mir-153
- mmu-mir-6940
- mmu-mir-1936
- mmu-mir-3070-2
- mmu-mir-7094-2
- mmu-mir-203
- mmu-mir-381
- mmu-mir-341
- mmu-mir-342
- mmu-mir-379
- mmu-mir-431
- mmu-mir-3067
- mmu-mir-8099-2
- mmu-mir-370
- mmu-mir-485
- mmu-mir-1906-1
- mmu-mir-680-3
- mmu-mir-127
- mmu-mir-3068
- mmu-mir-681
- mmu-mir-6388
- mmu-mir-679
- mmu-mir-382
- mmu-mir-6938
- mmu-mir-539
- mmu-mir-323
- mmu-mir-432
- mmu-mir-6538
- mmu-mir-7094-1
- mmu-mir-5627
- mmu-mir-1190
- mmu-mir-5099
- mmu-mir-377
- mmu-mir-300
- mmu-mir-544
- mmu-mir-882
- mmu-mir-665
